# response to type III interferon

Organism: Bos taurus
Source: Gene Ontology annotations
Aspect: biological process
Evidence codes: IEA electronic annotation; ISS sequence or structural similarity; TAS traceable author statement

Any process that results in a change in state or activity of a cell or an organism (in terms of movement, secretion, enzyme production, gene expression, etc.) as a result of a type III interferon stimulus. Interferon lambda is the only member of the type III interferon found so far.

Genes annotated directly (2):
- MX1 (MX dynamin like GTPase 1): involved in, TAS PMID:22385204
- SHFL (shiftless antiviral inhibitor of ribosomal frameshifting): involved in, ISS; IEA

Further genes annotated to more specific terms (1):
IFNG

Identifier: GO:0034342
Synonyms: response to type III IFN
Parent terms: is a response to cytokine; part of innate immune response
Child terms with annotated genes: cellular response to type III interferon (1)
